# Estrogen-dependent Gene Expression R-HSA-9018519

Organism: Homo sapiens
Source: Enrichr library Reactome 2022
Set type: genes taking part in a curated pathway
Resource: https://reactome.org/download-data

Genes (119):
H2BC1 DAND5 RAD21 AGO4 H2AZ2 TGFA H3-3B H2AC7 TNRC6A POLR2G TNRC6C YY1 H2AC20 EP300 CCNT1 H2BC13 GTF2F1 POLR2B TBP NCOA3 H2BC15 POLR2D POU2F1 H2BC5 BCL2
NR5A2 POLR2A JUN JUND MYB SMC3 TLE3 GATA3 AGO3 ESR1 NCOA1 CBFB CHD1 POLR2C AXIN1 FOS CXCL12 POLR2I H2BC12 H3C7 USF2 SMC1A KPNA2 H2AC6 TFF1
NCOA2 H2AX KAT2B KDM4B HSP90AA1 POLR2E TNRC6B STAG2 H2AC4 ERBB4 CDK9 PMEPA1 H2AJ ZNF217 PRMT1 USF1 NRIP1 H2AZ1 KCTD6 H2BC14 HSP90AB1 AGO2 H2BC9 FOSB POLR2H
DDX5 H2BC3 POLR2K CCND1 PGR GDNF GREB1 GTF2A1 H2BC21 H2BC12L TFF3 EBAG9 H2BC11 H2BC4 H2AC14 GTF2F2 MYC FKBP4 MOV10 POLR2F H4C15 CITED1 H2AC19 KDM1A GPAM
CREBBP KANK1 KAT5 RUNX1 FOXA1 PTGES3 POLR2L CTSD MBD4 POLR2J AGO1 H2BC26 CXXC5 CARM1 H2BC17 HDAC1 GTF2A2 H2AB1 H3C13
